natural killer cell activation involved in immune response
Homo sapiens, miEAA, miRPathDB GO Biological process mature

microRNAs (1):
- hsa-miR-582-5p
